Organism: Homo sapiens
Source: GenCC gene-disease validity submissions

Genes (1):
- PEX2 (peroxisomal biogenesis factor 2): supportive (autosomal recessive, Orphanet) PMID:21392394

Disease: autosomal recessive ataxia due to PEX2 deficiency
Identifier: MONDO:0957443
